Set: hsa-miR-648
Species: Homo sapiens
Database: Harmonizome dataset TargetScan Predicted Nonconserved microRNA Targets
Description: microRNA 648. microRNAs (miRNAs) are short (20-24 nt) non-coding RNAs that are involved in post-transcriptional regulation of gene expression in multicellular organisms by affecting both the stability and translation of mRNAs. miRNAs are transcribed by RNA polymerase II as part of capped and polyadenylated primary transcripts (pri-miRNAs) that can be either protein-coding or non-coding. The primary transcript is cleaved by the Drosha ribonuclease III enzyme to produce an approximately 70-nt stem-loop precursor miRNA (pre-miRNA), which is further cleaved by the cytoplasmic Dicer ribonuclease to generate the mature miRNA and antisense miRNA star (miRNA*) products. The mature miRNA is incorporated into a RNA-induced silencing complex (RISC), which recognizes target mRNAs through imperfect base pairing with the miRNA and most commonly results in translational inhibition or destabilization of the target mRNA. The RefSeq represents the predicted microRNA stem-loop. [provided by RefSeq, Sep 2009] (NCBI Entrez Gene Database, 693233)
Link: http://www.targetscan.org/cgi-bin/targetscan/vert_70/targetscan.cgi?mirg=hsa-miR-648
Set type: microRNA
Association: target gene-microRNA associations predicted using nonconserved miRNA seed sequences
Measurement: association by computational motif search

Genes (266):
MYO10, COPG2, IMPG1, PANX3, MMUT, PKD2, DMXL2, LZIC, EDNRB, FRK, BBS10, TMEM218, PLEKHG7, OPRPN, ACVR2A, RAPH1, TIGD2, MYO1A, TKTL2, EPAS1, CNTLN, RFX6, SNX3, KLHL42, ARHGAP19,
MALL, S100A11, ANKRD23, TMED7, FAM218A, ONECUT2, BAGE5, BAGE2, BAGE3, BAGE4, CD36, SCNN1A, FGF1, KCNE4, PLSCR2, DNAJB1, CPLANE1, TSHZ1, NQO2, C16orf78, LEMD3, PLAT, VOPP1, LAMC3, CHDH,
C3orf52, NEDD4, GABRR1, SPDYE3, SLC25A38, MOG, ARHGAP12, KCNH5, VAC14, KCNRG, PRND, TNIP2, RIPPLY3, PDE4DIP, ARHGEF38, SLC26A2, SLC2A13, SMAD9, NTRK3, ZNF317, RHOJ, SECISBP2, SLC12A9, ATF7, BLOC1S2,
LIN54, TGM1, KCNJ1, GARRE1, LPIN1, ASB4, TMEM14A, KICS2, TRIAP1, CC2D1B, DUSP16, STAT2, TMEM100, SLC26A1, MAP4K4, KLHL25, CAND1, USP6, ABRA, YAP1, RASA1, MAP4K3, ADGRV1, EZR, ANO4,
ZNF174, YES1, SMYD1, TLK1, MON1B, PHIP, TTLL7, RBBP6, PM20D2, FGF12, TBXT, FNBP4, RBBP9, PGCKA1, ABCC3, PRKCI, SLC9A2, COG6, SEMA3A, ITGAD, TRPC5OS, HDAC8, SLC4A7, C8A, SEC22A,
DDX52, JMJD1C, TXK, KCNA3, IGHMBP2, MAGEF1, ARG1, EIF2S2, SAMD5, GTSF1, HES6, FGA, STAU2, MIP, CXCL12, ELAC1, DDHD2, LYRM7, ZDHHC12, NIBAN2, OSBPL8, NT5E, DGKG, ALG2, ADIPOR1,
PRTFDC1, STK32B, SMG1, HOXA13, UPP1, WWP2, NBEAL1, SNTN, FMO2, TOMM20, SYCP2, BTN2A2, ACO1, SBSPON, ELOVL7, TRAPPC13, CR1, NRDE2, RAB8B, BMP2K, ZPR1, MCPH1, CHRNA5, PRIM2, SORCS3,
OGN, GHSR, MAL2, CDKN1B, GJA1, IL20RA, TOR1AIP2, PHF11, DMTF1, CST5, CARD14, PLPP1, TNS3, PDE3B, SLTM, FBLIM1, PLA2R1, SLC39A9, NTRK2, NCAM1, MAGEA9, NAP1L1, SGK1, TEK, NHLRC2,
GXYLT1, USP12, MAGEA9B, ZNF599, SAMD9, PRLR, PCK1, C1RL, DIXDC1, LCORL, ARHGAP42, DYNC1LI1, ZDHHC9, IL20RB, SLC35F3, ERCC1, NT5C1B, ACSF3, SETD7, CNOT8, CXCL2, OTX1, PCM1, PPIP5K2, NAT1,
FRAS1, MYPN, CCDC8, TWSG1, GSTT1, PMVK, SLC49A4, ADCY3, FAM241A, PPP1R3C, IPMK, CSRNP1, KIT, FNDC5, COL4A6, EDEM1, JAK1, PLAU, SCN2A, SLC45A2, RUFY2, PPP1R12B, FLI1, USF3, SATB2,
LRRC28, MMS22L, STAG3L1, BNIP2, CXCL1, KCNN3, TLR7, COA3, MRAP2, TBC1D8, PAK2, FNTA, LY6G5C, DIPK2B, ELOA, IMPG2
